Organism: Candida albicans SC5314
Source: Gene Ontology annotations
Aspect: cellular component
Evidence codes: IBA biological aspect of ancestor; IEA electronic annotation

Genes annotated directly (3):
- CAALFM_CR01490CA (Arf family guanine nucleotide exchange factor): part of, IEA; IBA
- SEC61: part of, IBA
- SSH1 (Ssh1p): part of, IBA

GO term: Sec61 translocon complex
A translocon complex that contains a core heterotrimer of conserved alpha, beta and gamma subunits, and may contain additional proteins (translocon-associated proteins or TRAPs); in budding yeast the core proteins are Sec61p, Sbh1p, and Sss1p. The Sec61 translocon complex functions in cotranslational and posttranslational translocation events.
Identifier: GO:0005784
Parent terms: is a translocon complex
